# Various types of N-glycan biosynthesis

Organism: Mus musculus
Source: miEAA, KEGG mature

microRNAs (70):
- mmu-miR-10a-5p
- mmu-miR-10b-5p
- mmu-miR-1188-5p
- mmu-miR-1195
- mmu-miR-1199-5p
- mmu-miR-124-3p
- mmu-miR-125a-5p
- mmu-miR-125b-5p
- mmu-miR-129-1-3p
- mmu-miR-129-2-3p
- mmu-miR-136-5p
- mmu-miR-139-5p
- mmu-miR-15a-5p
- mmu-miR-181a-5p
- mmu-miR-1839-5p
- mmu-miR-188-5p
- mmu-miR-190a-5p
- mmu-miR-1941-3p
- mmu-miR-196a-5p
- mmu-miR-196b-5p
- mmu-miR-1970
- mmu-miR-200a-3p
- mmu-miR-216b-5p
- mmu-miR-24-3p
- mmu-miR-26a-5p
- mmu-miR-290a-5p
- mmu-miR-292a-5p
- mmu-miR-298-5p
- mmu-miR-3059-5p
- mmu-miR-3064-5p
- mmu-miR-3082-5p
- mmu-miR-3085-3p
- mmu-miR-3089-5p
- mmu-miR-3090-3p
- mmu-miR-30e-5p
- mmu-miR-3100-5p
- mmu-miR-3108-5p
- mmu-miR-33-5p
- mmu-miR-339-5p
- mmu-miR-340-5p
- mmu-miR-34b-5p
- mmu-miR-351-5p
- mmu-miR-363-5p
- mmu-miR-369-3p
- mmu-miR-374b-5p
- mmu-miR-425-5p
- mmu-miR-466d-5p
- mmu-miR-466i-5p
- mmu-miR-466k
- mmu-miR-466l-5p
- mmu-miR-466n-5p
- mmu-miR-509-5p
- mmu-miR-5135
- mmu-miR-541-5p
- mmu-miR-592-5p
- mmu-miR-599
- mmu-miR-665-3p
- mmu-miR-669g
- mmu-miR-669n
- mmu-miR-670-5p
- mmu-miR-706
- mmu-miR-709
- mmu-miR-717
- mmu-miR-758-3p
- mmu-miR-759
- mmu-miR-7b-5p
- mmu-miR-804
- mmu-miR-876-5p
- mmu-miR-880-3p
- mmu-miR-9-5p
